Organism: Mus musculus
Source: miEAA, MNDR mature

microRNAs (9):
mmu-miR-126b-3p, mmu-miR-687, mmu-miR-126b-5p, mmu-miR-126a-5p, mmu-miR-1a-3p, mmu-miR-24-3p, mmu-miR-126a-3p, mmu-miR-155-5p, mmu-miR-21a-5p

microRNA set: Reperfusion Injury
